Organism: Homo sapiens
Source: Alliance of Genome Resources disease annotations
Evidence codes: IAGP association of genotype and phenotype; IEA electronic annotation

Associated genes (2):
- COQ8A (coenzyme Q8A): implicated via orthology, IEA based on COQ8 (Sce), Coq8 (Dme), Coq8a (Mmu) | implicated, IAGP
- COQ8B (coenzyme Q8B): implicated via orthology, IEA based on COQ8 (Sce), Coq8 (Dme)

Disease: primary coenzyme Q10 deficiency 4
A primary coenzyme Q10 deficiency that has material basis in an autosomal recessive mutation of the ADCK3 gene on chromosome 1q42.13.
Identifier: DOID:0070241
Synonyms: autosomal recessive ataxia due to ubiquinone deficiency; autosomal recessive cerebellar ataxia type 2; autosomal recessive spinocerebellar ataxia 9; COQ10D4; COQ8A-related condition; COQ8A-RELATED DISORDERS
Parent terms: is a coenzyme Q10 deficiency disease; is a autosomal recessive cerebellar ataxia
